# cell adhesion involved in biofilm formation

Organism: Aspergillus nidulans FGSC A4
Source: Gene Ontology annotations
Aspect: biological process
Evidence codes: IMP mutant phenotype

The attachment of a cell to a solid substrate, via cell adhesion molecules, contributing to the formation of a biofilm.

Genes annotated directly (1):
- ANIA_07041 (protein msbA): acts upstream of or within, IMP PMID:25294314

Identifier: GO:0043708
Parent terms: is a cell-substrate adhesion; part of submerged biofilm formation
